Curated Gene Ontology annotations of one organism
Evidence codes: ISS sequence or structural similarity

mitochondrial inner membrane (cellular component, GO:0005743)
- MT-CYB (Cytochrome b): located in, ISS

Organism: Glaucomys volans
